Organism: Homo sapiens
Source: miEAA, NPInter mature

microRNAs (1):
hsa-miR-106a-3p

microRNA set: RP11-252A24.7
